Organism: Homo sapiens
Source: MSigDB 2026.2.Hs, GO biological process

Members (22):
- GUCY1B1 (guanylate cyclase 1 soluble subunit beta 1)
- CRK (CRK proto-oncogene, adaptor protein)
- ATP5F1A (ATP synthase F1 subunit alpha)
- MMP3 (matrix metallopeptidase 3)
- AQP1 (aquaporin 1 (Colton blood group))
- HNRNPD (heterogeneous nuclear ribonucleoprotein D)
- CCL19 (C-C motif chemokine ligand 19)
- TXN (thioredoxin)
- FOXO1 (forkhead box O1)
- AIFM1 (apoptosis inducing factor mitochondria associated 1)
- CCNA2 (cyclin A2)
- FBN1 (fibrillin 1)
- SCN11A (sodium voltage-gated channel alpha subunit 11)
- CDK2 (cyclin dependent kinase 2)
- DPEP1 (dipeptidase 1)
- CCR7 (C-C motif chemokine receptor 7)
- MTR (5-methyltetrahydrofolate-homocysteine methyltransferase)
- RASD1 (ras related dexamethasone induced 1)
- KCNC2 (potassium voltage-gated channel subfamily C member 2)
- PTPN1 (protein tyrosine phosphatase non-receptor type 1)
- EGLN1 (egl-9 family hypoxia inducible factor 1)
- CFLAR (CASP8 and FADD like apoptosis regulator)

Set: GOBP_RESPONSE_TO_NITRIC_OXIDE
response to nitric oxide
Exact source: GO:0071731
